Rfx2 (regulatory factor X, 2 (influences HLA class II expression))
Mus musculus, DoRothEA

Confidence scale: A (highest, curated) to E (lowest, predicted from motifs or co-expression)

Confidence C, positive mode of regulation (18):
4933427D14Rik, 5730480H06Rik, Baiap3, Cfap61, Endov, Enkur, Mapk10, Mapre2, Mapre3, Pde4a, Pick1, Poll, Polrmt, Prkcg, Strn4, Tbcel, Ttc23l, Txndc17
